# thorax

Organism: Drosophila melanogaster
Source: Alliance of Genome Resources curated wild-type expression
Further genes annotated only to more specific terms: 1208

The main middle section of the insect body comprising three thoracic rings: the pro-, the meso- and the metathoraces which are more or less well fused and cask-like sometimes having on the upper lateral part one of two pairs of wings, while on the ventrolateral part each thoracic ring bears a pair of legs.

Genes expressed here (18):
- alpha4GT1 (alpha1,4-galactosyltransferase 1): (adult stage, RT-PCR) PMID:15130086
- Atpalpha (Na pump alpha subunit): (adult stage, northern) PMID:2540956
- Buffy (buffy): (adult stage, RT-PCR) PMID:10801447
- cas (castor): (embryonic stage 15, immunohistochemistry) PMID:18948419; (embryonic stage 17(iv), immunohistochemistry) PMID:18948419; 8 more
- cpb (capping protein beta): (adult stage, western) PMID:8682865
- Cyp4d21 (Cytochrome P450 4d21): (adult stage, in situ reporter) PMID:18716335
- Debcl (Death executioner Bcl-2): (adult stage, RT-PCR) PMID:10801447
- Dll (Distal-less): (embryonic stage, in situ reporter) PMID:8824191
- dnt (doughnut on 2): (adult stage, northern) PMID:10231580
- Ggamma1 (G protein gamma subunit 1): (adult stage, RNA in situ) PMID:7958961
- Girdin (girdin): (pharate adult stage P8, in situ reporter) PMID:26058848; (pharate adult stage P13, in situ reporter) PMID:26058848; 11 more
- grh (grainy head): (first instar larval stage, immunohistochemistry) PMID:18948419; (late embryonic stage, immunohistochemistry) PMID:18948419; 10 more
- nab (nab): (second instar larval stage, immunohistochemistry) PMID:18948419; (embryonic stage 14, immunohistochemistry) PMID:18948419; 3 more
- Ndae1 (Na[+]-driven anion exchanger 1): (adult stage, RT-PCR) PMID:10827195
- pnr (pannier): (pupal stage, in situ reporter) PMID:8824191; (adult stage, in situ reporter) PMID:8824191
- sbb (scribbler): (adult stage, northern) PMID:10880478
- Sik2 (Salt-inducible kinase 2): (adult stage, RT-PCR) PMID:21127058
- sqz (squeeze): (second instar larval stage, immunohistochemistry) PMID:18948419; (embryonic stage 17(iv), immunohistochemistry) PMID:18948419; 10 more

Identifier: FBbt:00000015
Parent terms: is a tagma
Child terms with annotated genes: thoracic segment (1100); embryonic thorax (151); larval thorax (768); adult thorax (544)
